# neuron migration

Organism: Mus musculus
Source: Gene Ontology annotations
Aspect: biological process
Evidence codes: IBA biological aspect of ancestor; IDA direct assay; IEA electronic annotation; IEP expression pattern; IGI genetic interaction; IMP mutant phenotype; ISO sequence orthology; ISS sequence or structural similarity; NAS non-traceable author statement

The characteristic movement of an immature neuron from germinal zones to specific positions where they will reside as they mature.

Genes annotated directly (144):
- Prkg1 (protein kinase, cGMP-dependent, type I): acts upstream of or within, IMP (occurs in cerebral cortex; results in movement of CNS neuron (sensu Vertebrata)) PMID:16154207
- Crk (Crk proto-oncogene, adaptor protein): acts upstream of or within, IGI with Crkl PMID:19074029
- Crkl (Crk like proto-oncogene, adaptor protein): acts upstream of or within, IMP PMID:17394141; IGI with Crk PMID:19074029
- Dab1 (disabled 1): acts upstream of or within, IGI with Cdk5r1 PMID:11226314; IMP (occurs in cerebral cortex; results in movement of CNS neuron (sensu Vertebrata)) PMID:15091337; IMP (occurs in hindbrain; results in movement of motor neuron) PMID:15703280; IMP (occurs in cerebellum; results in movement of neuron) PMID:8875886; 1 more | involved in, IMP PMID:9338784; IBA; ISO
- Chl1 (cell adhesion molecule L1-like): acts upstream of or within, IMP (occurs in cerebral cortex; results in movement of CNS neuron (sensu Vertebrata)) PMID:15504324
- Abi2 (abl interactor 2): acts upstream of or within, IDA (occurs in cerebral cortex) PMID:29911975 | involved in, IBA
- Dcc (DCC netrin 1 receptor): acts upstream of or within, IMP PMID:16267219 | involved in, IBA
- Cck (cholecystokinin): acts upstream of or within, IDA (occurs in nasal pit epithelium; results in movement of neuron) PMID:15152034
- Pex2 (peroxisomal biogenesis factor 2): acts upstream of or within, IMP PMID:12746876
- Pax6 (paired box 6): acts upstream of or within, IMP (occurs in cerebral cortex ventricular layer) PMID:15758185 | involved in, IMP PMID:30186101; ISO; IEA
- Nrp1 (neuropilin 1): involved in, IMP PMID:22790009
- Fzd3 (frizzled class receptor 3): acts upstream of or within, IMP (occurs in hindbrain; results in movement of motor neuron) PMID:20631168
- Mapk8 (mitogen-activated protein kinase 8): involved in, IMP PMID:21297631
- Ndn (necdin, MAGE family member): acts upstream of or within, IMP (occurs in medulla oblongata lateral wall; results in movement of CNS neuron (sensu Vertebrata)) PMID:15972963; IMP (occurs in cerebellum; results in movement of CNS neuron (sensu Vertebrata)) PMID:15972963
- Pcnt (pericentrin (kendrin)): acts upstream of or within, IMP (results in movement of neuron) PMID:20096683
- Hsp90aa1 (heat shock protein 90, alpha (cytosolic), class A member 1): involved in, ISO; IEA
- Fbxo41 (F-box protein 41): acts upstream of or within, IMP PMID:26063905; IMP PMID:35372812
- Atoh1 (atonal bHLH transcription factor 1): acts upstream of or within, IMP (occurs in cerebellum primordium; results in movement of neuroblast (sensu Vertebrata)) PMID:16202707
- Cep85 (centrosomal protein 85): involved in, ISS
- Alkbh1 (alkB homolog 1, histone H2A dioxygenase): acts upstream of or within, IDA PMID:16860792
- Apbb2 (amyloid beta precursor protein binding family B member 2): acts upstream of or within, IGI with Apbb1 (occurs in cerebral cortex; results in movement of CNS neuron (sensu Vertebrata)) PMID:16407979
- Sdccag8 (serologically defined colon cancer antigen 8): acts upstream of or within, IMP (occurs in cerebral cortex) PMID:25088364 | involved in, IBA
- Tubgcp2 (tubulin, gamma complex component 2): involved in, ISS; IEA; ISO
- Dcdc2a (doublecortin domain containing 2a): acts upstream of or within, IGI with Dcx (occurs in cerebral cortex) PMID:21689730 | involved in, ISS; IBA; ISO
- Phox2b (paired-like homeobox 2b): acts upstream of or within, IMP (occurs in vagal nerve trunk; results in movement of motor neuron) PMID:16319924
- AU040320 (expressed sequence AU040320): acts upstream of or within, IGI with D130043K22Rik PMID:29045729; IMP PMID:29045729 | involved in, IBA
- Gata2 (GATA binding protein 2): involved in, ISO; IEA
- Ptk2b (PTK2 protein tyrosine kinase 2 beta): acts upstream of or within, IDA (occurs in cerebral cortex) PMID:29911975; IMP (occurs in cerebral cortex) PMID:29911975
- Cntn2 (contactin 2): acts upstream of or within, IMP (occurs in hindbrain; results in movement of CNS neuron (sensu Vertebrata)) PMID:11807022; IMP PMID:16225856
- Top2b (topoisomerase (DNA) II beta): acts upstream of or within, IMP (occurs in cerebral cortex; results in movement of CNS neuron (sensu Vertebrata)) PMID:12773624
- Ndnf (neuron-derived neurotrophic factor): involved in, ISS; IEA; ISO
- Unk (unkempt family zinc finger): acts upstream of or within, IMP (occurs in embryo) PMID:25737280
- Arx (aristaless related homeobox): acts upstream of or within, IMP (occurs in cerebral cortex; results in movement of interneuron) PMID:12379852; IMP (occurs in cerebral cortex; results in movement of GABAergic neuron) PMID:12379852
- Bax (BCL2-associated X protein): acts upstream of or within, IMP (occurs in dentate gyrus granule cell layer; results in movement of CNS neuron (sensu Vertebrata)) PMID:15590937; IMP (occurs in dentate gyrus hilus; results in movement of CNS neuron (sensu Vertebrata)) PMID:15590937
- Usp9x (ubiquitin specific peptidase 9, X chromosome): involved in, IMP PMID:24607389; ISO
- Nrp2 (neuropilin 2): involved in, IMP PMID:21059704
- Auts2 (autism susceptibility candidate 2): involved in, IMP PMID:25533347
- Ntrk2 (neurotrophic tyrosine kinase, receptor, type 2): involved in, IMP PMID:15372074
- Sema3a (sema domain, immunoglobulin domain (Ig), short basic domain, secreted, (semaphorin) 3A): involved in, IMP PMID:21059704; IMP PMID:22790009
- Fgf13 (fibroblast growth factor 13): acts upstream of or within, IMP PMID:34184986 | involved in, IMP PMID:22726441
- Mdga1 (MAM domain containing glycosylphosphatidylinositol anchor 1): acts upstream of or within, IMP PMID:20473291 | involved in, IDA PMID:16641224
- Cdk5 (cyclin dependent kinase 5): acts upstream of or within, IMP PMID:10407039; IMP PMID:15067135
- Large1 (LARGE xylosyl- and glucuronyltransferase 1): acts upstream of or within, IMP PMID:12140558; IMP PMID:16819976; IMP PMID:16956587
- Dclk1 (doublecortin-like kinase 1): acts upstream of or within, IGI with Dcx PMID:16387638; IGI with Dcx (occurs in cortical layer II) PMID:16387639; IGI with Dcx (occurs in cortical layer III) PMID:16387639; IGI with Dcx (occurs in cortical layer V) PMID:16387639; 1 more | involved in, IEA
- Tnn (tenascin N): involved in, IDA PMID:12812753
- Dcx (doublecortin): acts upstream of or within, IGI with Dclk1 PMID:16387638; IGI with Dclk1 (occurs in cortical layer II) PMID:16387639; IGI with Dclk1 (occurs in cortical layer III) PMID:16387639; IGI with Dclk1 (occurs in cortical layer V) PMID:16387639; 2 more | involved in, IEA; ISO
- Tuba1a (tubulin, alpha 1A): involved in, IMP PMID:17218254; IMP PMID:21041996; IMP PMID:21875651; IMP PMID:28687665; 1 more
- Nde1 (nudE neurodevelopment protein 1): involved in, IMP PMID:11163258
- Bbs4 (Bardet-Biedl syndrome 4): acts upstream of or within, IGI with Disc1 (occurs in cerebral cortex) PMID:18762586; IMP (occurs in cerebral cortex) PMID:18762586
- Cdk5r1 (cyclin dependent kinase 5, regulatory subunit 1): acts upstream of or within, IGI with Reln PMID:11226314; IGI with Dab1 PMID:11226314; IGI with Cdk5r2 PMID:11517264 | involved in, IDA PMID:9010203
- Psen1 (presenilin 1): acts upstream of or within, IMP (occurs in cerebral cortex; results in movement of CNS neuron (sensu Vertebrata)) PMID:10421573; IMP PMID:10821758; IMP PMID:12391611; IMP (occurs in cerebral cortex; results in movement of CNS neuron (sensu Vertebrata)) PMID:15163631; 1 more
- Mef2c (myocyte enhancer factor 2C): involved in, IMP PMID:18599437
- Pex5 (peroxisomal biogenesis factor 5): acts upstream of or within, IMP (occurs in neocortex; results in movement of CNS neuron (sensu Vertebrata)) PMID:10653000; IMP PMID:14586000; IMP (occurs in neocortex; results in movement of CNS neuron (sensu Vertebrata)) PMID:9288097
- Nkx2-1 (NK2 homeobox 1): acts upstream of or within, IMP (occurs in cerebral cortex; results in movement of CNS neuron (sensu Vertebrata)) PMID:12902388
- Vax1 (ventral anterior homeobox 1): acts upstream of or within, IMP (occurs in telencephalon; results in movement of CNS neuron (sensu Vertebrata)) PMID:15280216; IMP (occurs in telencephalon ventricular layer; results in movement of CNS neuron (sensu Vertebrata)) PMID:15590934; IMP (occurs in olfactory lobe; results in movement of CNS neuron (sensu Vertebrata)) PMID:15590934
- Col3a1 (collagen, type III, alpha 1): involved in, IMP PMID:22235340
- Disc1 (disrupted in schizophrenia 1): acts upstream of or within, IGI with Bbs4 (occurs in cerebral cortex) PMID:18762586; IMP (occurs in cerebral cortex) PMID:18762586; IMP (occurs in brain) PMID:21471969 | involved in, IMP PMID:19502360; IBA; IEA; ISO
- Satb2 (special AT-rich sequence binding protein 2): acts upstream of or within, IMP (results in movement of neuron) PMID:18255031
- Cdk5r2 (cyclin dependent kinase 5, regulatory subunit 2): acts upstream of or within, IGI with Cdk5r1 PMID:11517264
- Pomgnt2 (protein O-linked mannose beta 1,4-N-acetylglucosaminyltransferase 2): involved in, IMP PMID:24256719
- Nr2f1 (nuclear receptor subfamily 2, group F, member 1): acts upstream of or within, IDA (occurs in cerebral cortex; results in movement of interneuron) PMID:15548577; IDA (occurs in cerebral cortex; results in movement of GABAergic neuron) PMID:15548577
- Myh10 (myosin, heavy polypeptide 10, non-muscle): acts upstream of or within, IMP (occurs in 4th ventricle) PMID:10712438; IMP (occurs in 3rd ventricle) PMID:11283949; IMP (occurs in cerebellum granule cell layer; results in movement of granule cell) PMID:15034141; IMP (occurs in facial nucleus; results in movement of CNS neuron (sensu Vertebrata)) PMID:15034141; 2 more
- Axl (AXL receptor tyrosine kinase): acts upstream of or within, IGI with Gas6 PMID:18787040; IMP PMID:19463168
- Mnx1 (motor neuron and pancreas homeobox 1): acts upstream of or within, IMP PMID:10482234
- Mdga2 (MAM domain containing glycosylphosphatidylinositol anchor 2): acts upstream of or within, IDA (occurs in brain) PMID:25162227
- Fkrp (fukutin related protein): acts upstream of or within, IMP PMID:19155270; IMP PMID:20675713
- Trim46 (tripartite motif-containing 46): acts upstream of or within, IDA PMID:26671463; IMP PMID:26671463 | involved in, IBA
- Barhl2 (BarH like homeobox 2): acts upstream of or within, IMP PMID:12657654
- Ntn1 (netrin 1): acts upstream of or within, IMP (occurs in forebrain; results in movement of peptidergic neuron) PMID:14750959; IMP (occurs in forebrain; results in movement of CNS neuron (sensu Vertebrata)) PMID:14750959; IMP (occurs in vomeronasal organ; results in movement of peptidergic neuron) PMID:14750959; IMP (occurs in vomeronasal organ; results in movement of CNS neuron (sensu Vertebrata)) PMID:14750959; 1 more
- Astn2 (astrotactin 2): involved in, IEA; IBA
- Ptk2 (PTK2 protein tyrosine kinase 2): acts upstream of or within, IDA PMID:12941275; IMP PMID:14642275
- Fktn (fukutin): involved in, NAS PMID:15614444
- Spock1 (sparc/osteonectin, cwcv and kazal-like domains proteoglycan 1): involved in, IEP PMID:10640720
- Mrtfa (myocardin related transcription factor A): acts upstream of or within, IGI with Mrtfb PMID:20534669
- Pitx2 (paired-like homeodomain transcription factor 2): acts upstream of or within, IMP (occurs in hypothalamus; results in movement of neuron) PMID:18206388
- Fat3 (FAT atypical cadherin 3): acts upstream of or within, IMP (occurs in retina layer; results in movement of amacrine cell) PMID:21903076 | involved in, IEA
- Eomes (eomesodermin): involved in, IMP PMID:30186101
- Fbxo45 (F-box protein 45): acts upstream of or within, IMP (occurs in cerebral cortex) PMID:19398581; IMP (occurs in spinal cord) PMID:19398581
- Reln (reelin): acts upstream of or within, IGI with Cdk5r1 PMID:11226314; IMP (results in movement of Purkinje cell) PMID:12223565; IMP (occurs in midbrain; results in movement of dopaminergic neuron) PMID:12724835; IMP (occurs in cerebral cortex; results in movement of interneuron) PMID:14980731; 1 more | involved in, IEA; IBA; ISO
- Septin14 (septin 14): involved in, IMP PMID:20181826
- Celsr3 (cadherin, EGF LAG seven-pass G-type receptor 3): acts upstream of or within, IMP (occurs in hindbrain; results in movement of motor neuron) PMID:20631168 | involved in, IEA
- Gata3 (GATA binding protein 3): acts upstream of or within, IMP (occurs in rhombomere 4) PMID:10556076
- Septin4 (septin 4): involved in, IMP PMID:20181826
- Fat1 (FAT atypical cadherin 1): involved in, IEA
- Celsr1 (cadherin, EGF LAG seven-pass G-type receptor 1): acts upstream of or within, IMP (occurs in hindbrain; results in movement of motor neuron) PMID:20631168 | involved in, IEA
- Srf (serum response factor): acts upstream of or within, IMP PMID:15837932
- Mapt (microtubule-associated protein tau): acts upstream of or within, IMP (occurs in hippocampus layer; results in movement of CNS neuron (sensu Vertebrata)) PMID:19695252
- Adgrl3 (adhesion G protein-coupled receptor L3): involved in, IMP PMID:25728924
- Bbs1 (Bardet-Biedl syndrome 1): acts upstream of or within, IMP (occurs in brain) PMID:21471969
- Mrtfb (myocardin related transcription factor B): acts upstream of or within, IGI with Mrtfa PMID:20534669
- Pcm1 (pericentriolar material 1): acts upstream of or within, IMP (occurs in cerebral cortex) PMID:18762586
- Nr4a2 (nuclear receptor subfamily 4, group A, member 2): acts upstream of or within, IMP (results in movement of dopaminergic neuron) PMID:10585298
- Tubb2b (tubulin, beta 2B class IIB): involved in, IBA; ISO
- Aspm (abnormal spindle microtubule assembly): acts upstream of or within, IGI with Ctnnb1 (occurs in cerebral cortex; results in movement of CNS neuron (sensu Vertebrata)) PMID:21937711; IMP (occurs in cerebral cortex; results in movement of CNS neuron (sensu Vertebrata)) PMID:21937711
- Tbx20 (T-box 20): acts upstream of or within, IMP (occurs in trigeminal ganglion; results in movement of motor neuron) PMID:17119020
- Esr2 (estrogen receptor 2 (beta)): acts upstream of or within, IMP (occurs in cerebral cortex; results in movement of CNS neuron (sensu Vertebrata)) PMID:12515851
- Gas6 (growth arrest specific 6): acts upstream of or within, IGI with Axl PMID:18787040
- Nav1 (neuron navigator 1): acts upstream of or within, IMP (occurs in hindbrain; results in movement of CNS neuron (sensu Vertebrata)) PMID:15797708 | involved in, IBA
- Neurog2 (neurogenin 2): acts upstream of or within, IMP (occurs in midbrain marginal layer; results in movement of dopaminergic neuron) PMID:16396906
- Ndel1 (nudE neurodevelopment protein 1 like 1): acts upstream of or within, IGI with Pafah1b1 (occurs in hippocampus; results in movement of pyramidal neuron) PMID:16107726; IGI with Pafah1b1 (results in movement of granule cell) PMID:16107726
- Gja1 (gap junction protein, alpha 1): acts upstream of or within, IMP (occurs in cerebral cortex; results in movement of neuroblast (sensu Vertebrata)) PMID:12638734
- Drgx (dorsal root ganglia homeobox): acts upstream of or within, IMP (occurs in dorsal grey horn; results in movement of neuron) PMID:15229182
- Pafah1b1 (platelet-activating factor acetylhydrolase, isoform 1b, subunit 1): acts upstream of or within, IGI with Ywhae PMID:12796778; IMP (results in movement of granule cell) PMID:14507966; IMP (occurs in telencephalon; results in movement of interneuron) PMID:15331402; IMP (occurs in telencephalon; results in movement of inhibitory interneuron) PMID:15331402; 3 more | involved in, IBA; ISO; IEA
- Twist1 (twist basic helix-loop-helix transcription factor 1): acts upstream of or within, IMP (occurs in cranial ganglion; results in movement of CNS neuron (sensu Vertebrata)) PMID:15162501
- Filip1 (filamin A interacting protein 1): acts upstream of or within, IMP PMID:26655467
- Sh3rf1 (SH3 domain containing ring finger 1): involved in, IMP PMID:22959435; IBA
- Cxcr4 (C-X-C motif chemokine receptor 4): acts upstream of or within, IDA (results in movement of granule cell) PMID:12900445 | involved in, ISO
- Wasf2 (WASP family, member 2): acts upstream of or within, IDA (occurs in cerebral cortex) PMID:29911975
- Tlx3 (T cell leukemia, homeobox 3): acts upstream of or within, IMP (occurs in dorsal grey horn; results in movement of neuron) PMID:15229182
- Ctnnb1 (catenin beta 1): acts upstream of or within, IGI with Aspm (occurs in cerebral cortex; results in movement of CNS neuron (sensu Vertebrata)) PMID:21937711
- Rapgef2 (Rap guanine nucleotide exchange factor (GEF) 2): involved in, IMP PMID:21864586
- Ntrk3 (neurotrophic tyrosine kinase, receptor, type 3): involved in, ISO; IEA
- Gpm6a (glycoprotein m6a): involved in, ISS; IEA; ISO
- Kirrel3 (kirre like nephrin family adhesion molecule 3): acts upstream of or within, IMP (occurs in brain venous system) PMID:21241806
- Katna1 (katanin p60 (ATPase-containing) subunit A1): acts upstream of or within, IMP (results in movement of granule cell) PMID:16203747
- Gabrb3 (GABRB3, gamma-aminobutyric acid type A receptor subunit beta 3): acts upstream of or within, IMP (part of telencephalon development) PMID:29086765
- Rac1 (Rac family small GTPase 1): involved in, IMP PMID:22959435
- Ascl1 (achaete-scute family bHLH transcription factor 1): acts upstream of or within, IGI with Neurod4 (occurs in trigeminal ganglion; results in movement of motor neuron) PMID:15976074; IMP (occurs in trigeminal ganglion; results in movement of motor neuron) PMID:15976074
- Cckar (cholecystokinin A receptor): acts upstream of or within, IMP (occurs in nasal pit epithelium; results in movement of neuron) PMID:15152034
- Pex13 (peroxisomal biogenesis factor 13): acts upstream of or within, IMP (occurs in cerebral cortex; results in movement of CNS neuron (sensu Vertebrata)) PMID:12897163
- Celsr2 (cadherin, EGF LAG seven-pass G-type receptor 2): acts upstream of or within, IMP (occurs in hindbrain; results in movement of motor neuron) PMID:20631168 | involved in, IEA
- Ywhae (tyrosine 3-monooxygenase/tryptophan 5-monooxygenase activation protein, epsilon polypeptide): acts upstream of or within, IGI with Pafah1b1 PMID:12796778; IMP PMID:12796778
- Elp3 (elongator acetyltransferase complex subunit 3): involved in, IMP PMID:19185337
- Sox1 (SRY (sex determining region Y)-box 1): acts upstream of or within, IMP (occurs in corpus striatum) PMID:15882093
- Pex7 (peroxisomal biogenesis factor 7): acts upstream of or within, IMP PMID:12915479
- Acap3 (ArfGAP with coiled-coil, ankyrin repeat and PH domains 3): acts upstream of or within, IMP (results in movement of cerebral cortex neuron) PMID:28919417
- Lrp12 (low density lipoprotein-related protein 12): acts upstream of or within, IMP PMID:26639854; ISO PMID:26639854 | involved in, IEA
- Slc32a1 (solute carrier family 32 (GABA vesicular transporter), member 1): acts upstream of or within, IMP (part of telencephalon development) PMID:29086765
- Cep85l (centrosomal protein 85-like): involved in, IEA; ISO
- Sema6a (sema domain, transmembrane domain (TM), and cytoplasmic domain, (semaphorin) 6A): involved in, IMP PMID:16205717
- Nr2f2 (nuclear receptor subfamily 2, group F, member 2): acts upstream of or within, IDA (occurs in cerebral cortex marginal layer; results in movement of interneuron) PMID:15548577; IDA (occurs in cerebral cortex marginal layer; results in movement of CNS neuron (sensu Vertebrata)) PMID:15548577
- Gfra3 (glial cell line derived neurotrophic factor family receptor alpha 3): acts upstream of or within, IMP (occurs in sympathetic ganglion; results in movement of neuron) PMID:10482239; IMP (occurs in superior cervical ganglion; results in movement of neuron) PMID:10482239
- Itga3 (integrin alpha 3): acts upstream of or within, IMP (occurs in cerebral cortex; results in movement of CNS neuron (sensu Vertebrata)) PMID:15091337
- Robo3 (roundabout guidance receptor 3): acts upstream of or within, IMP (occurs in cerebellum primordium; results in movement of CNS neuron (sensu Vertebrata)) PMID:15233918; IMP (occurs in metencephalon alar plate marginal layer; results in movement of CNS neuron (sensu Vertebrata)) PMID:15233918; IMP (occurs in pontine cistern; results in movement of CNS neuron (sensu Vertebrata)) PMID:15233918
- Apbb1 (amyloid beta precursor protein binding family B member 1): acts upstream of or within, IGI with Apbb2 (occurs in cerebral cortex; results in movement of CNS neuron (sensu Vertebrata)) PMID:16407979
- Lmx1b (LIM homeobox transcription factor 1 beta): acts upstream of or within, IMP (occurs in dorsal grey horn; results in movement of CNS neuron (sensu Vertebrata)) PMID:15229182
- Ccr4 (C-C motif chemokine receptor 4): acts upstream of or within, IMP (occurs in cerebellum; results in movement of granule cell) PMID:16262623; IMP (occurs in cerebellum; results in movement of inhibitory interneuron) PMID:16262623
- Matn2 (matrilin 2): acts upstream of or within, IDA PMID:19295126
- Fezf1 (Fez family zinc finger 1): acts upstream of or within, IMP (occurs in cerebral cortex; results in movement of interneuron) PMID:16540508
- Baiap2 (brain-specific angiogenesis inhibitor 1-associated protein 2): involved in, IMP PMID:38149472
- Fyn (Fyn proto-oncogene, Src family tyrosine kinase): acts upstream of or within, IMP (occurs in cortical layer II; results in movement of CNS neuron (sensu Vertebrata)) PMID:15073522; IMP (occurs in cortical layer III; results in movement of CNS neuron (sensu Vertebrata)) PMID:15073522; IGI with Src (occurs in cerebellum primordium; results in movement of Purkinje cell) PMID:16162939; IGI with Src (occurs in cerebral cortex; results in movement of CNS neuron (sensu Vertebrata)) PMID:16162939
- Barhl1 (BarH like homeobox 1): acts upstream of or within, IMP (occurs in cerebellum internal granule cell layer; results in movement of CNS neuron (sensu Vertebrata)) PMID:15044550
- Neurod4 (neurogenic differentiation 4): acts upstream of or within, IGI with Ascl1 (occurs in trigeminal ganglion; results in movement of motor neuron) PMID:15976074; IMP (occurs in trigeminal ganglion; results in movement of motor neuron) PMID:15976074; IMP (occurs in facial ganglion; results in movement of motor neuron) PMID:15976074
- Astn1 (astrotactin 1): acts upstream of or within, IMP PMID:1821847; IDA PMID:8602532 | involved in, IEA; IBA

Genes annotated directly: involved in, ISO (4):
- Cdkl5 (cyclin dependent kinase like 5)
- Cpe (carboxypeptidase E)
- Cxcl12 (C-X-C motif chemokine ligand 12)
- Met (met proto-oncogene, receptor tyrosine kinase)

Genes annotated directly: involved in, IBA (4):
Abi1, Abi3, Neo1, Tubb2a

Genes annotated directly: involved in, ISS; ISO (5):
Mark1, D130043K22Rik, Ddit4, Mark2, Dnaaf4

Shown not to apply (2):
- Fgf13 : involved in, IMP PMID:22726441
- D130043K22Rik : acts upstream of or within, IMP PMID:27510895; IGI with AU040320 PMID:29045729; IMP PMID:29045729

Further genes annotated to more specific terms (16):
- Adat3 (adenosine deaminase, tRNA-specific 3)
- Drd2 (dopamine receptor D2)
- Lhx6 (LIM homeobox protein 6)
- Plxna1 (plexin A1)
- Plxna3 (plexin A3)
- Adat2 (adenosine deaminase, tRNA-specific 2)
- Mest (mesoderm specific transcript)
- Zmiz1 (zinc finger, MIZ-type containing 1)
- Sema3e (sema domain, immunoglobulin domain (Ig), short basic domain, secreted, (semaphorin) 3E)
- Vegfa (vascular endothelial growth factor A)
- Drd1 (dopamine receptor D1)
- Fezf2 (Fez family zinc finger 2)
- Evx1 (even-skipped homeobox 1)
- Lhx1 (LIM homeobox protein 1)
- Foxg1 (forkhead box G1)
- Olig3 (oligodendrocyte transcription factor 3)

Identifier: GO:0001764
Synonyms: neuron chemotaxis; neuronal migration
Parent terms: is a cell migration; part of generation of neurons
Child terms with annotated genes: gonadotrophin-releasing hormone neuronal migration to the hypothalamus (7); motor neuron migration (6); radial glia-guided pyramidal neuron migration (6); interneuron migration (8); sensory neuron migration (1)
